Structure: ASJR
Species: Caenorhabditis elegans
Database: WormBase anatomy annotations
Description: one member of Amphid neurons, single ciliated endings, probably chemo-sensory; project into ring via commissure from ventral ganglion, make diverse synaptic connections in ring neuropil
Identifier: WBbt:0003885
Parent terms: is a lateral ganglion right neuron; is a ASJ; is a head neuron; is a embryonic cell; part of amphid right sensillum
Child terms with annotated genes: amphid process (5)

Genes expressed here (96):
- add-1 (Adducin-related protein 1;Class II aldolase/adducin N-terminal domain-containing protein): WBPaper00040733
- age-1 (Phosphatidylinositol 3-kinase age-1): WBPaper00041188
- amx-1 (Lysine-specific histone demethylase 1B homolog): WBPaper00050558
- arr-1 (Beta-arrestin arr-1): WBPaper00025173
- arrd-17 (Arrestin domain-containing protein 17): WBPaper00040739
- arrd-4 (Arrestin C-terminal-like domain-containing protein): WBPaper00060815; WBPaper00024994 | enriched, WBPaper00061340; WBPaper00065841
- C33A12.4 (TFIP11): WBPaper00024994 | enriched, WBPaper00061340; WBPaper00065841
- C39D10.5 ('chromo' domain containing protein): WBPaper00035424 | enriched, WBPaper00061340; WBPaper00065841
- cank-26 (Cilia- and flagella-associated protein 157): WBPaper00024994
- ceh-13 (Homeobox protein ceh-13): WBPaper00041920
- ceh-57 (Homeobox domain-containing protein): WBPaper00060123 | enriched, WBPaper00061340; WBPaper00065841
- ceh-9 (Homeobox protein ceh-9): WBPaper00060123; WBPaper00060815
- che-3 (Cytoplasmic dynein 2 heavy chain 1): WBPaper00004136 | enriched, WBPaper00061340; WBPaper00065841
- cho-1 (High-affinity choline transporter 1): WBPaper00049020
- clc-6 (Clc-like protein): WBPaper00024994
- clhm-1 (Calcium homeostasis modulator protein): WBPaper00043972
- cng-2 (Cyclic nucleotide-binding domain-containing protein): WBPaper00043992 | enriched, WBPaper00061340; WBPaper00065841
- cog-1 (Homeobox domain-containing protein): WBPaper00005610; WBPaper00060123
- daf-11 (Receptor-type guanylate cyclase daf-11;guanylate cyclase): WBPaper00003992; WBPaper00059441 | enriched, WBPaper00061340; WBPaper00065841
- daf-25 (Dauer abnormal formation protein 25): WBPaper00037836
- daf-28 (uncharacterized protein): WBPaper00005807; WBPaper00043885; WBPaper00045617 | enriched, WBPaper00065841
- daf-7 (Dauer larva development regulatory growth factor daf-7): WBPaper00050676; WBPaper00050682 | enriched, WBPaper00065841
- dyf-11 (TRAF3-interacting protein 1): WBPaper00024994
- dyf-2 (WD repeat-containing protein dyf-2): WBPaper00028470 | enriched, WBPaper00065841
- dyf-3 (Clusterin-associated protein 1 homolog): WBPaper00024960 | enriched, WBPaper00061340
- EGAP5.1 (Neuropeptide-Like Protein): WBPaper00035424 | enriched, WBPaper00065841
- egl-43 (Zinc finger protein egl-43): WBPaper00003422
- flp-21 (GLGPRPLRF-amide): WBPaper00033058; WBPaper00050713
- gcy-12 (Receptor-type guanylate cyclase gcy-12): WBPaper00048635
- gcy-27 (Receptor-type guanylate cyclase gcy-27): WBPaper00027174; WBPaper00060815 | enriched, WBPaper00061340; WBPaper00065841
- gon-1 (A disintegrin and metalloproteinase with thrombospondin motifs gon-1;Peptidase M12B domain-containing protein): WBPaper00048391
- gpa-1 (Guanine nucleotide-binding protein alpha-1 subunit): WBPaper00003465; WBPaper00060815 | enriched, WBPaper00061340
- gpa-10 (Guanine nucleotide-binding protein alpha-10 subunit): WBPaper00003465
- gpa-14 (Guanine nucleotide-binding protein alpha-14 subunit): WBPaper00003465 | enriched, WBPaper00061340; WBPaper00065841
- gpa-3 (Guanine nucleotide-binding protein alpha-3 subunit): WBPaper00002707; WBPaper00060815
- gpa-9 (Guanine nucleotide-binding protein alpha-9 subunit): WBPaper00003465
- gpc-1 (Guanine nucleotide-binding protein subunit gamma): WBPaper00005150; WBPaper00060815 | enriched, WBPaper00061340
- ift-81 (Intraflagellar transport protein 81 homolog): WBPaper00030726 | enriched, WBPaper00061340; WBPaper00065841
- ins-1 (Insulin-like peptide INSL5): WBPaper00004623; WBPaper00028460; WBPaper00028757; 1 more | enriched, WBPaper00065841
- ins-3 (putative insulin-like peptide beta-type 3): WBPaper00035424; WBPaper00045617 | enriched, WBPaper00065841
- ins-32 (INSulin related): WBPaper00035424 | enriched, WBPaper00065841
- ins-39 (INSulin related): WBPaper00066807
- ins-4 (putative insulin-like peptide beta-type 1): WBPaper00035424; WBPaper00042400; WBPaper00045617 | enriched, WBPaper00065841
- ins-6 (putative insulin-like peptide beta-type 5): WBPaper00038179; WBPaper00066192 | enriched, WBPaper00065841
- ins-9 (INSulin related): WBPaper00004623 | enriched, WBPaper00065841
- K07C11.10 (BBSome-interacting protein 1): WBPaper00024994 | enriched, WBPaper00061340; WBPaper00065841
- kin-29 (Serine/threonine-protein kinase kin-29): WBPaper00005098
- lgc-41 (Ligand-Gated ion Channel): WBPaper00064696
- lin-29 (C2H2-type domain-containing protein;Zinc finger transcription factor lin-29): WBPaper00055982
- lin-41 (Protein lin-41): WBPaper00061922
- maph-9 (Protein maph-9): WBPaper00024994 | enriched, WBPaper00061340; WBPaper00065841
- mapk-15 (Mitogen-activated protein kinase 15): WBPaper00051560 | enriched, WBPaper00061340
- memo-1 (Protein MEMO1;Protein memo-1 homolog): WBPaper00050656
- mks-5 (Protein fantom): WBPaper00039789 | enriched, WBPaper00061340; WBPaper00065841
- ncam-1 (NCAM (neural cell adhesion molecule) homolog): WBPaper00033047
- nhr-67 (Nuclear hormone receptor family member nhr-67): WBPaper00035106 | enriched, WBPaper00061340
- nlp-3 (Neuropeptide-Like Protein): WBPaper00004975; WBPaper00056096
- npr-15 (Neuropeptide receptor 15): WBPaper00040457
- npr-5 (G-protein coupled receptors family 1 profile domain-containing protein): WBPaper00033064 | enriched, WBPaper00061340
- nssp-62 (Neuropeptide-Like Protein): WBPaper00035424
- odr-4 (Odorant response abnormal protein 4): WBPaper00003063; WBPaper00044965 | enriched, WBPaper00061340
- odr-8 (Ufm1-specific protease): WBPaper00044965
- osm-3 (Osmotic avoidance abnormal protein 3): WBPaper00002154
- osm-6 (Intraflagellar transport protein 52 C-terminal domain-containing protein): WBPaper00002980 | enriched, WBPaper00061340
- osm-9 (Ion transport domain-containing protein): WBPaper00002930
- pdfr-1 (Calcitonin receptor-like protein 1): WBPaper00054889
- peli-1 (Protein pellino): WBPaper00040183
- pnc-1 (nicotinamidase): WBPaper00045161 | enriched, WBPaper00061340
- qui-1 (Protein qui-1): uncertain, WBPaper00062520
- rgs-3 (RGS domain-containing protein;Regulator of G-protein signaling rgs-3): WBPaper00028963 | enriched, WBPaper00061340; WBPaper00065841
- selt-1.1 (Thioredoxin reductase-like selenoprotein T homolog selt-1.1): WBPaper00051003
- sptf-1 (Specificity protein transcription factor 1): WBPaper00046530 | enriched, WBPaper00061340; WBPaper00065841
- sra-12 (Serpentine receptor class alpha-12): WBPaper00060815
- sra-13 (Serpentine receptor class alpha-13): WBPaper00053510 | enriched, WBPaper00065841
- sra-39 (Serpentine receptor class alpha-39): WBPaper00024667
- srab-20 (Serpentine Receptor, class AB (Class A-like)): WBPaper00060815
- sre-1 (Serpentine receptor class epsilon-1): WBPaper00002314 | enriched, WBPaper00065841
- sre-27 (Serpentine receptor class epsilon-27): uncertain, WBPaper00053510
- srh-10 (Serpentine Receptor, class H): WBPaper00045214 | enriched, WBPaper00065841
- srh-240 (Serpentine Receptor, class H): uncertain, WBPaper00053510
- srh-28 (Serpentine Receptor, class H): WBPaper00053510 | enriched, WBPaper00061340; WBPaper00065841
- srh-56 (Serpentine Receptor, class H): WBPaper00059584
- sri-39 (Serpentine Receptor, class I): uncertain, WBPaper00053510
- srm-6 (G_PROTEIN_RECEP_F1_2 domain-containing protein;Serpentine Receptor, class M): WBPaper00053510 | enriched, WBPaper00061340; WBPaper00065841
- srx-44 (7TM GPCR serpentine receptor class x (Srx) domain-containing protein): WBPaper00053510 | enriched, WBPaper00065841
- ssu-1 (Sulfotransferase ssu-1): WBPaper00028488; WBPaper00046530 | enriched, WBPaper00061340; WBPaper00065841
- tax-2 (Cyclic nucleotide-binding domain-containing protein): WBPaper00002584 | enriched, WBPaper00061340; WBPaper00065841
- tax-4 (Cyclic nucleotide-gated channel): WBPaper00002585 | enriched, WBPaper00061340
- tbb-4 (Tubulin beta-4 chain): WBPaper00036195
- tbx-2 (T-box protein 2): WBPaper00006381
- trx-1 (Thioredoxin-1): WBPaper00026991; WBPaper00046530; WBPaper00056530 | enriched, WBPaper00061340; WBPaper00065841
- ttx-7 (Inositol monophosphatase ttx-7): WBPaper00028886
- tub-1 (Tubby protein homolog 1): WBPaper00026699
- unc-103 (Cyclic nucleotide-binding domain-containing protein;Potassium voltage-gated channel unc-103): WBPaper00005799
- unc-17 (Vesicular acetylcholine transporter unc-17): WBPaper00049020
- wrk-1 (Ig-like domain-containing protein): WBPaper00033047

Genes expressed here: WBPaper00024994 | enriched, WBPaper00061340 (5):
jbts-14, nphp-1, nphp-4, R102.2, Y55D5A.1

Genes expressed here: WBPaper00053510 (28):
sra-14, srab-13, srab-8, srab-9, srb-17, srbc-7, sre-43, srg-14, srg-31, srh-100, srh-11, srh-127, srh-201, srh-62, sri-26, srj-4, srm-1, srm-2, srt-20, sru-12, sru-30, sru-48, srv-12, srv-21, srv-5,
srx-14, srz-24, str-102

Genes expressed here: WBPaper00060123 (17):
- ceh-100 (Homeobox domain-containing protein)
- ceh-21 (Homeobox protein ceh-21)
- ceh-30 (Homeobox protein ceh-30)
- ceh-38 (Homeobox protein ceh-38;One cut domain family member)
- ceh-39 (Homeobox protein ceh-39)
- ceh-41 (Homeobox domain-containing protein)
- ceh-43 (Homeobox domain-containing protein;Homeobox protein ceh-43)
- ceh-44 (Homeobox protein cut-like ceh-44)
- ceh-48 (One cut domain family member)
- ceh-58 (Homeobox domain-containing protein)
- ceh-74 (Homeobox domain-containing protein)
- ceh-79 (Homeobox domain-containing protein)
- ceh-82 (Homeobox domain-containing protein)
- ceh-88 (Homeobox domain-containing protein)
- ceh-89 (Homeodomain-only protein)
- nsy-7 (Transcription factor nsy-7)
- zfh-2 (Zinc Finger and Homeobox;Zinc finger homeobox protein 4;Zinc finger protein)

Genes expressed here: enriched, WBPaper00061340 (221):
anoh-1, aqp-12, arl-13, arl-3, B0024.15, B0416.3, bbs-1, bbs-2, bbs-4, bbs-5, bbs-9, C03C10.5, C05E11.3, C06E2.1, C14E2.4, C14E2.5, C17E4.1, C17E4.19, C18D11.7, C26G2.2, C35D10.12, C35E7.11, C35E7.2, C43H6.6, C44B11.1,
C48B4.3, C50E3.7, C54C6.4, C54G6.2, cah-1, cat-6, ccep-290, cdkl-1, ceph-41, cfap-20, che-13, che-2, cyp-33C8, dct-16, del-2, del-3, dmd-6, dyf-1, dyf-13, dyf-19, dyf-5, dyf-6, dylt-2, E02A10.3, E04F6.10,
F01E11.3, F02D8.9, F08C6.5, F09C6.16, F09E5.12, F13H8.6, F19G12.3, F23D12.1, F27E5.5, F29A7.4, F35C11.4, F38B7.10, F38G1.3, F40E12.1, F46H5.5, F47G4.5, F48E3.9, F49C5.7, F49E12.8, F49E8.6, F53G12.4, F55A4.3, F58B4.6, F58F9.1, F59B10.2,
F59G1.4, famh-161, fbxa-115, fbxa-24, fbxb-114, fbxb-115, fbxb-17, fbxc-15, fbxc-17, fbxc-20, fbxc-53, gasr-8, glb-2, gpa-11, gpa-18, grd-12, gst-39, H03A11.2, H04M03.12, H10D18.1, H11E01.3, hlh-10, hot-3, hsp-16.21, hsp-16.41,
ift-139, ilcr-1, inpp-1, irld-2, irld-34, irld-37, irld-47, K03H6.5, K06A4.2, K08C7.4, K09E9.1, K09E9.7, K11C4.2, klp-13, kvs-4, M02D8.7, M117.1, M151.7, M163.5, melo-1, mks-1, mks-2, mks-3, mks-6, mksr-1,
mksr-2, nekl-1, nekl-4, nhr-15, nhr-213, nhr-258, nhr-277, nhr-37, nhr-51, nhr-6, nlp-80, npr-37, nssp-51, nssp-57, ntr-1, odr-1, osm-1, osm-12, osm-5, par-5, pghm-1, prhg-1, ptb-1, R01H2.8, R05D7.3,
R07E5.17, rab-28, rars-2, rdl-1, rpi-1, sbt-1, ser-3, sipa-1, slc-17.4, sod-5, srg-17, srg-51, srh-137, srh-214, srh-217, srh-268, sri-47, sri-48, srp-6, srr-4, srw-1, srw-33, srw-91, str-178, str-180,
str-89, T02G5.3, T02G6.5, T04A8.18, T05G5.5, T19D12.6, T21B4.15, T26H8.5, tat-6, tatn-1, tctn-1, tmem-107, tmem-145, tmem-17, tmem-231, ttc-39B, uba-1, W05B10.6, W07G1.1, W10G6.6, wdr-31, wdr-54, wdr-60, xbx-1, xbx-4,
Y102A11A.2, Y102A11A.9, Y17D7B.10, Y22D7AL.16, Y26G10.4, Y47G6A.32, Y53G8AL.1, Y53G8AM.4, Y54E2A.8, Y57G11B.6, Y66D12A.30, Y75B8A.34, ZC13.2, zchc-1A, zig-8, ZK121.2, ZK418.10, ZK682.7, ZK792.7, ZK856.14, ZK994.6

Genes expressed here: enriched, WBPaper00061340; WBPaper00065841 (43):
- pps-1 (Sulfate adenylyltransferase)
- ifta-1 (Anaphase-promoting complex subunit 4-like WD40 domain-containing protein)
- F49D11.2 (F-box associated domain-containing protein)
- W09H1.1 (DSPc domain-containing protein;Tyrosine-protein phosphatase domain-containing protein)
- tkr-3 (G-protein coupled receptors family 1 profile domain-containing protein)
- F20G2.6 (uncharacterized protein)
- F44G4.7 (uncharacterized protein)
- T24E12.6 (uncharacterized protein)
- str-48 (Seven TM Receptor)
- C14E2.7 (uncharacterized protein)
- glb-12 (GLOBIN domain-containing protein)
- B0222.1 (CX domain-containing protein)
- bbs-8 (Tetratricopeptide repeat protein 8)
- gldi-10 (AMP-activated protein kinase glycogen-binding domain-containing protein)
- F14D7.12 (ACB domain-containing protein)
- irld-21 (Receptor L-domain domain-containing protein)
- lgc-20 (Neurotransmitter-gated ion-channel ligand-binding domain-containing protein)
- R10F2.4 (RRP12-like protein)
- ZC132.3 (Serpentine Receptor, class Z)
- ift-74 (Intraflagellar transport protein 74 homolog)
- srx-84 (7TM GPCR serpentine receptor class x (Srx) domain-containing protein)
- C30H6.12 (BESS domain-containing protein)
- dct-14 (DAF-16/FOXO Controlled, germline Tumor affecting)
- R11D1.2 (F-box domain-containing protein)
- ifta-2 (Intraflagellar transport associated protein 2)
- che-11 (WD_REPEATS_REGION domain-containing protein)
- B0294.1 (INSulin related)
- T13C2.7 (uncharacterized protein)
- T03F6.7 (pseudo)
- ift-20 (Intraflagellar transport protein 20 homolog)
- ins-30 (INSulin related)
- srx-86 (G-protein coupled receptors family 1 profile domain-containing protein)
- ZK813.5 (G-protein coupled receptors family 1 profile domain-containing protein)
- nhr-166 (Nuclear Hormone Receptor family)
- daf-10 (Intraflagellar transport protein 122 homolog)
- irld-12 (Receptor L-domain domain-containing protein)
- ZC132.11 (Serpentine Receptor, class Z)
- srw-10 (G_PROTEIN_RECEP_F1_2 domain-containing protein)
- dmd-5 (Doublesex- and mab-3-related transcription factor dmd-5)
- R02F11.2 (CX domain-containing protein)
- T02D1.4 (G-protein coupled receptors family 1 profile domain-containing protein)
- xbx-3 (X-BoX promoter element regulated)
- T06G6.3 (Coiled-coil domain-containing protein 146)

Genes expressed here: enriched, WBPaper00065841 (122):
- sri-4 (G protein-coupled receptor;Serpentine Receptor, class I)
- ins-26 (INSulin related)
- C01G12.7 (G_PROTEIN_RECEP_F1_2 domain-containing protein)
- Y41E3.6 (DUF4440 domain-containing protein)
- F15H10.7 (DUF229 domain-containing protein)
- irld-24 (Receptor L-domain domain-containing protein)
- C46E10.1 (uncharacterized protein)
- Y9C2UA.1 (Seven TM Receptor;uncharacterized protein)
- srw-9 (G-protein coupled receptors family 1 profile domain-containing protein)
- ZC190.2 (Serpentine Receptor, class T)
- sru-26 (Serpentine Receptor, class U;Serpentine receptor class U-26)
- F14D7.8 (PBPe domain-containing protein)
- srh-282 (Serpentine Receptor, class H)
- sru-28 (Serpentine Receptor, class U)
- srw-105 (pseudo)
- srj-1 (Serpentine Receptor, class J)
- srw-104 (pseudo)
- srx-46 (7TM GPCR serpentine receptor class x (Srx) domain-containing protein)
- T01D1.8 (ZP domain-containing protein)
- srw-6 (G-protein coupled receptors family 1 profile domain-containing protein)
- irld-44 (Receptor L-domain domain-containing protein)
- sra-26 (Serpentine Receptor, class A (alpha))
- irld-10 (pseudo)
- srlf-33 (SXP/RAL-2 family protein Ani s 5-like cation-binding domain-containing protein)
- srw-7 (G-protein coupled receptors family 1 profile domain-containing protein)
- irld-60 (Receptor L-domain domain-containing protein)
- clc-10 (Sulf_transp domain-containing protein)
- irld-45 (Receptor L-domain domain-containing protein)
- ZC132.9 (Serpentine Receptor, class Z)
- T23B3.6 (G_PROTEIN_RECEP_F1_2 domain-containing protein)
- F32B4.1 (Nucleotide-diphospho-sugar transferase domain-containing protein)
- scd-2 (ALK tyrosine kinase receptor homolog scd-2)
- sru-23 (Serpentine Receptor, class U)
- cyp-13B1 (Putative cytochrome P450 cyp-13B1)
- ins-5 (Putative insulin-like peptide beta-type 6)
- srb-19 (G_PROTEIN_RECEP_F1_2 domain-containing protein)
- F47D2.11 (Serpentine Receptor, class Z)
- nssp-55 (Activin_recp domain-containing protein)
- ZK829.12 (pseudo)
- srv-16 (G-protein coupled receptors family 1 profile domain-containing protein)
- F57G9.7 (Serpentine Receptor, class E (Epsilon))
- Y105C5B.8 (G protein-coupled receptor)
- T11F9.10 (uncharacterized protein)
- srg-15 (Serpentine receptor class gamma-15)
- sra-32 (Serpentine receptor class alpha-32)
- srz-10 (Serpentine Receptor, class Z)
- srw-16 (G-protein coupled receptors family 1 profile domain-containing protein)
- dmsr-13 (G-protein coupled receptors family 1 profile domain-containing protein)
- T24E12.10 (BRCT domain-containing protein)
- dhhc-11 (Palmitoyltransferase)
- srh-277 (Serpentine Receptor, class H)
- irld-38 (Receptor L-domain domain-containing protein)
- T10G3.4 (Serpentine Receptor, class E (Epsilon);Serpentine Receptor, class T)
- nhr-158 (Nuclear Hormone Receptor family)
- C12D5.4 (Activin_recp domain-containing protein)
- T10G3.2 (G protein-coupled receptor)
- srx-48 (G-protein coupled receptors family 1 profile domain-containing protein)
- srv-13 (G-protein coupled receptors family 1 profile domain-containing protein)
- Y38H6C.8 (C-type lectin domain-containing protein)
- M6.4 (EB domain-containing protein)
- sre-29 (Serpentine receptor class epsilon-29)
- srx-110 (7TM GPCR serpentine receptor class x (Srx) domain-containing protein)
- srw-8 (G-protein coupled receptors family 1 profile domain-containing protein)
- T01B7.1 (pseudo)
- srt-4 (Serpentine Receptor, class T)
- srab-10 (G_PROTEIN_RECEP_F1_2 domain-containing protein)
- rmd-5 (pseudo)
- npax-1 (Paired domain-containing protein)
- ZK418.2 (BTB domain-containing protein)
- sre-20 (Serpentine Receptor, class E (Epsilon))
- sre-14 (Serpentine Receptor, class E (Epsilon))
- srw-17 (G-protein coupled receptors family 1 profile domain-containing protein)
- nhr-36 (Nuclear hormone receptor E75)
- nssp-63 (CC domain-containing protein;UPAR/Ly6 domain-containing protein)
- srb-18 (Serpentine receptor class beta-18)
- xbx-9 (XK-related protein)
- str-112 (Serpentine receptor class r-10)
- C50E3.9 (G_PROTEIN_RECEP_F1_2 domain-containing protein)
- nssp-50 (uncharacterized protein)
- srg-21 (Serpentine receptor class gamma)
- srx-49 (pseudo)
- ins-2 (putative insulin-like peptide beta-type 2)
- sru-39 (Serpentine Receptor, class T)
- Y57A10C.8 (G-protein coupled receptors family 1 profile domain-containing protein)
- C44B12.6 (AAI domain-containing protein;Clip domain-containing protein;uncharacterized protein)
- C25E10.17 (EB domain-containing protein;TIL domain-containing protein)
- npr-3 (Neuropeptide receptor 3)
- srg-11 (Serpentine receptor class gamma-11)
- tsp-4 (Tetraspanin)
- nhr-159 (NR LBD domain-containing protein;Nuclear Hormone Receptor family)
- sru-13 (Serpentine Receptor, class U)
- M04D8.7 (DUF2700 domain-containing protein)
- C02H6.3 (G_PROTEIN_RECEP_F1_2 domain-containing protein)
- srd-48 (Serpentine receptor class delta-48)
- srx-47 (G-protein coupled receptors family 1 profile domain-containing protein)
- F13B12.3 (Ion transport domain-containing protein)
- Y41E3.5 (pseudo)
- ins-24 (INSulin related)
- srw-19 (G-protein coupled receptors family 1 profile domain-containing protein)
- spi-3 (TIL domain-containing protein)
- C05C9.2 (uncharacterized protein)
- F49E12.7 (EXPERA domain-containing protein)
- sra-25 (Serpentine receptor class alpha-25)
- srv-2 (Serpentine receptor class gamma)
- str-133 (pseudo)
- F47B10.3 (Serpentine Receptor, class T)
- srv-14 (Serpentine Receptor, class V)
- srw-82 (G-protein coupled receptors family 1 profile domain-containing protein)
- srb-12 (Serpentine receptor class beta-12)
- sru-2 (Serpentine Receptor, class U)
- nssp-24 (Neuropeptide-Like Protein)
- F59D6.1 (Activin_recp domain-containing protein;Chitinase)
- W05F2.7 (Hyphal_reg_CWP domain-containing protein)
- W03G1.5 (PB1 domain-containing protein)
- srw-83 (G-protein coupled receptors family 1 profile domain-containing protein)
- cbn-1 (EF-hand domain-containing protein)
- tag-293 (ShKT domain-containing protein)
- W02H3.1 (AbiV family abortive infection protein;DUF2959 domain-containing protein)
- Y6E2A.10 (F-box domain-containing protein)
- tsp-5 (Tetraspanin)
- srx-105 (7TM GPCR serpentine receptor class x (Srx) domain-containing protein)
- srd-41 (Serpentine receptor class delta-41)

Further genes annotated to more specific terms (4):
pkc-2, arrd-6, pam-1, hda-4
